Gene set: SEC23
Organism: Saccharomyces cerevisiae
Source: YeastEnrichr library PPI Hubs BioGRID 2018
Set type: interaction partners of the named gene

Genes (124):
- AKR1 (palmitoyltransferase AKR1)
- ATG1 (serine/threonine protein kinase ATG1)
- ATG11 (autophagy protein ATG11)
- ATG13 (serine/threonine protein kinase regulatory subunit ATG13)
- ATG14 (Atg14p)
- ATG17 (protein kinase regulatory subunit ATG17)
- ATG18 (phosphoinositide binding protein ATG18)
- ATG2 (Atg2p)
- ATG23 (Atg23p)
- ATG27 (Atg27p)
- ATG29 (Atg29p)
- ATG31 (Atg31p)
- ATG8 (ubiquitin-like protein ATG8)
- ATG9 (autophagy protein ATG9)
- BET1 (Bet1p)
- BFR1 (Bfr1p)
- BOS1 (Bos1p)
- BUD32 (serine/threonine protein kinase BUD32)
- CDC48 (AAA family ATPase CDC48)
- CKA2 (casein kinase 2 catalytic subunit CKA2)
- CLA4 (serine/threonine protein kinase CLA4)
- COY1 (CCAAT displacement transcription factor COY1)
- CRM1 (exportin CRM1)
- DBF2 (serine/threonine-protein kinase DBF2)
- DHH1 (DExD/H-box ATP-dependent RNA helicase DHH1)
- DID2 (Did2p)
- DID4 (ESCRT-III subunit protein DID4)
- DRS2 (aminophospholipid-translocating P4-type ATPase DRS2)
- ECM29 (Ecm29p)
- EMP24 (Emp24p)
- EMP46 (Emp46p)
- EMP47 (Emp47p)
- ERLIN1
- ERP1 (Erp1p)
- ERV25 (Erv25p)
- ERV46 (retrograde cargo receptor ERV46)
- ESP1 (separase)
- FAM154A
- FKS1 (1,3-beta-D-glucan synthase)
- GOS1 (Gos1p)
- GRH1 (Grh1p)
- HEK2 (Hek2p)
- HOG1 (mitogen-activated protein kinase HOG1)
- HRR25 (serine/threonine protein kinase HRR25)
- HSC82 (Hsp90 family chaperone HSC82)
- HSP104 (chaperone ATPase HSP104)
- HSP82 (Hsp90 family chaperone HSP82)
- IGO1 (phosphatase regulator)
- ISW1 (chromatin-remodeling ATPase ISW1)
- KAR2 (Hsp70 family ATPase KAR2)
- KIN2 (serine/threonine protein kinase KIN2)
- LAS1 (rRNA-processing protein LAS1)
- LTE1 (mitotic regulator LTE1)
- MUS81 (Mus81p)
- NEO1 (aminophospholipid-translocating P4-type ATPase NEO1)
- NNK1 (protein kinase NNK1)
- NUP116 (FG-nucleoporin NUP116)
- NUP42 (FG-nucleoporin NUP42)
- PDR17 (phosphatidylinositol transporter)
- PEP12 (SNAP receptor PEP12)
- PHO4 (phosphate-sensing transcription factor PHO4)
- PIL1 (lipid-binding protein PIL1)
- PMR1 (Ca(2+)/Mn(2+)-transporting P-type ATPase PMR1)
- PUF2 (Puf2p)
- PUF3 (mRNA-binding protein PUF3)
- RPL10 (60S ribosomal protein uL16 RPL10)
- RPL7A (60S ribosomal protein uL30 RPL7A)
- RPN1 (proteasome regulatory particle base subunit RPN1)
- RPN10 (proteasome regulatory particle base subunit RPN10)
- RPN11 (proteasome regulatory particle lid subunit RPN11)
- RSP5 (NEDD4 family E3 ubiquitin-protein ligase)
- SAR1 (Arf family GTPase SAR1)
- SEC13 (GTPase-activating protein SEC13)
- SEC16 (COPII coat assembly protein SEC16)
- SEC17 (alpha-soluble NSF attachment protein SEC17)
- SEC22 (SNAP receptor SEC22)
- SEC23 (GTPase-activating protein SEC23)
- SEC24 (COPII subunit SEC24)
- SEC31 (Sec31p)
- SEC4 (Rab family GTPase SEC4)
- SEC7 (Arf family guanine nucleotide exchange factor SEC7)
- SED5 (t-SNARE syntaxin)
- SFB2 (COPII subunit SFB2)
- SFB3 (Sfb3p)
- SFT1 (Sft1p)
- SFT2 (Sft2p)
- SHR3 (Shr3p)
- SIT4 (type 2A-related serine/threonine-protein phosphatase SIT4)
- SKP1 (SCF ubiquitin ligase subunit SKP1)
- SLY1 (syntaxin-binding protein)
- SNF7 (ESCRT-III subunit protein SNF7)
- SPB4 (ATP-dependent RNA helicase SPB4)
- SRS2 (DNA helicase SRS2)
- SSA1 (Hsp70 family ATPase SSA1)
- SSB2 (Hsp70 family ATPase SSB2)
- SSN3 (cyclin-dependent serine/threonine protein kinase SSN3)
- SSO1 (syntaxin)
- SSP120 (nucleobindin SSP120)
- STV1 (H(+)-transporting V0 sector ATPase subunit a)
- SUP35 (translation termination factor GTPase eRF3)
- SVP26 (Svp26p)
- SYS1 (Sys1p)
- TLG1 (Tlg1p)
- TMEM79
- TRS33 (Trs33p)
- TVP38 (Tvp38p)
- UBC
- UBP3 (mRNA-binding ubiquitin-specific protease UBP3)
- VPS15 (ubiquitin-binding serine/threonine protein kinase VPS15)
- VPS17 (retromer subunit VPS17)
- VPS21 (Rab family GTPase VPS21)
- VPS30 (beclin 1)
- VPS34 (phosphatidylinositol 3-kinase VPS34)
- VTI1 (v-SNARE protein VTI1)
- WHI3 (mRNA-binding protein WHI3)
- YCK1 (serine/threonine protein kinase YCK1)
- YIF1 (protein transporter YIF1)
- YIP1 (transporter YIP1)
- YIP3 (Yip3p)
- YOP1 (Yop1p)
- YPT1 (Rab family GTPase YPT1)
- YPT31 (Rab family GTPase YPT31)
- YPT52 (Rab family GTPase YPT52)
- YPT7 (Rab family GTPase YPT7)
